Organism: Mus musculus
Source: miEAA, miRTarBase mature

microRNAs (1):
- mmu-miR-149-5p

microRNA set: BC034090
